R3HDM2 (Homo sapiens): relations recorded in curated interaction databases

R3HDM2 interacts with ADAMTSL4 (IntAct/BioGRID) [PMID 32296183]; AGO1 (BioGRID) [PMID 29395067]; AGO2 (BioGRID) [PMID 29395067]; AGO3 (BioGRID) [PMID 29395067]; AKAP1 (BioGRID) [PMID 32877691, 34079125]; ALG13 (BioGRID) [PMID 29395067]; ATXN1 (IntAct/BioGRID/HPRD) [PMID 16713569]; ATXN2 (BioGRID) [PMID 29395067]; BICC1 (BioGRID) [PMID 29395067]; C1orf94 (IntAct/BioGRID) [PMID 25416956]; CASC3 (BioGRID) [PMID 29395067]; CELF1 (IntAct/BioGRID) [PMID 29395067, 31413325]; CEP192 (BioGRID) [PMID 29395067]; CEP85 (BioGRID) [PMID 29395067]; CNOT1 (BioGRID) [PMID 29395067]; CNOT2 (BioGRID) [PMID 29395067]; CNOT3 (BioGRID) [PMID 29395067]; CNOT7 (BioGRID) [PMID 29395067]; CNOT9 (BioGRID) [PMID 29395067]; CPEB1 (IntAct/BioGRID) [PMID 35140242]; CPEB4 (BioGRID) [PMID 29395067]; CYSRT1 (IntAct/BioGRID) [PMID 32296183]; DAZL (BioGRID) [PMID 29395067]; DCAF4 (BioGRID) [PMID 37689310]; DDX1 (BioGRID) [PMID 29395067].
R3HDM2 interacts with DDX6 (BioGRID) [PMID 29395067]; DHX57 (BioGRID) [PMID 29395067]; DZIP3 (BioGRID) [PMID 29395067]; EIF4ENIF1 (BioGRID) [PMID 29395067]; ELAVL1 (BioGRID) [PMID 19322201]; FAM120A (BioGRID) [PMID 29395067]; FAM120C (BioGRID) [PMID 29395067]; FAM168A (IntAct/BioGRID) [PMID 25416956]; FAM98A (BioGRID) [PMID 29395067]; FUBP3 (BioGRID) [PMID 29395067]; G3BP2 (BioGRID) [PMID 29395067]; GARRE1 (BioGRID) [PMID 29395067]; GLE1 (BioGRID) [PMID 29395067]; GNB2 (BioGRID) [PMID 37689310]; GTPBP1 (BioGRID) [PMID 29395067]; HELZ (BioGRID) [PMID 29395067]; IGF2BP1 (BioGRID) [PMID 29395067]; IGF2BP2 (BioGRID) [PMID 29395067]; INCA1 (IntAct/BioGRID) [PMID 32296183]; KRT31 (IntAct/BioGRID) [PMID 32296183]; KRT34 (IntAct/BioGRID) [PMID 32296183]; KRTAP1-1 (IntAct/BioGRID) [PMID 32296183]; KRTAP1-3 (IntAct/BioGRID) [PMID 32296183]; KRTAP10-3 (BioGRID) [PMID 25416956]; KRTAP10-7 (IntAct/BioGRID) [PMID 32296183].
R3HDM2 interacts with KRTAP10-8 (IntAct/BioGRID) [PMID 25416956, 32296183]; KRTAP12-3 (IntAct/BioGRID) [PMID 32296183]; KRTAP13-3 (IntAct/BioGRID) [PMID 32296183]; KRTAP3-2 (IntAct/BioGRID) [PMID 25416956]; KRTAP4-12 (IntAct/BioGRID) [PMID 32296183]; LSM12 (BioGRID) [PMID 29395067]; LZTS2 (BioGRID) [PMID 29395067]; MAGED1 (BioGRID) [PMID 29395067]; MARF1 (BioGRID) [PMID 29395067]; MCRIP2 (BioGRID) [PMID 29395067]; MEI4 (IntAct/BioGRID) [PMID 32296183]; MEX3A (BioGRID) [PMID 29395067]; MEX3B (BioGRID) [PMID 29395067]; MGAT5B (BioGRID) [PMID 32296183]; MKRN2 (BioGRID) [PMID 29395067]; MOV10 (BioGRID) [PMID 29395067]; N4BP2 (BioGRID) [PMID 29395067]; NBPF19 (BioGRID) [PMID 32296183]; NOTCH2NLA (IntAct/BioGRID) [PMID 25416956, 32296183]; NOTCH2NLC (IntAct) [PMID 32296183]; OTUD4 (BioGRID) [PMID 29395067]; PABPC1 (BioGRID) [PMID 29395067]; PAN3 (BioGRID) [PMID 29395067]; PEG10 (BioGRID) [PMID 29395067]; PKM (IntAct) [PMID 24606918].
R3HDM2 interacts with PRRC2A (BioGRID) [PMID 29395067]; PRRC2B (BioGRID) [PMID 29395067]; PRRC2C (BioGRID) [PMID 29395067]; PUM1 (BioGRID) [PMID 29395067]; PUM2 (BioGRID) [PMID 29395067]; R3HDM1 (BioGRID) [PMID 29395067]; RBM47 (BioGRID) [PMID 29395067]; RBMS1 (BioGRID) [PMID 29395067]; RBMS2 (BioGRID) [PMID 29395067]; RBPMS (IntAct/BioGRID) [PMID 25416956]; RC3H1 (BioGRID) [PMID 29395067]; RC3H2 (BioGRID) [PMID 29395067]; REL (IntAct/BioGRID) [PMID 25416956]; SEC16A (BioGRID) [PMID 29395067]; SEC24B (BioGRID) [PMID 29395067]; SECISBP2 (BioGRID) [PMID 29395067]; SECISBP2L (BioGRID) [PMID 29395067]; SMAP2 (BioGRID) [PMID 29395067]; SMG5 (BioGRID) [PMID 29395067]; SMG7 (BioGRID) [PMID 29395067]; SPRY1 (IntAct/BioGRID) [PMID 25416956]; SPRY3 (IntAct/BioGRID) [PMID 32296183]; STAT5A (IntAct/BioGRID) [PMID 26496610]; TDRD3 (BioGRID) [PMID 29395067]; TFG (BioGRID) [PMID 29395067].
R3HDM2 interacts with TMEM160 (BioGRID) [PMID 29395067]; TNPO2 (BioGRID) [PMID 29395067]; TNRC6A (BioGRID) [PMID 29395067]; TNRC6B (BioGRID) [PMID 29395067]; TNRC6C (BioGRID) [PMID 29395067]; TOP3B (BioGRID) [PMID 29395067]; TRIM42 (IntAct/BioGRID) [PMID 32296183]; TRIM56 (BioGRID) [PMID 29395067]; TUT4 (BioGRID) [PMID 29395067]; UBAP2 (BioGRID) [PMID 29395067]; UBAP2L (BioGRID) [PMID 29395067]; UPF1 (BioGRID) [PMID 29395067]; USP54 (BioGRID) [PMID 29395067]; XRN1 (BioGRID) [PMID 29395067]; YTHDF2 (BioGRID) [PMID 29395067]; YTHDF3 (BioGRID) [PMID 29395067]; YWHAB (IntAct/BioGRID) [PMID 24255178, 28514442, 33961781, 35271311]; YWHAE (BioGRID) [PMID 35271311]; YWHAG (IntAct/BioGRID) [PMID 28514442, 33961781, 35271311]; YWHAH (IntAct/BioGRID) [PMID 28514442, 33961781, 35271311]; YWHAQ (IntAct/BioGRID) [PMID 28514442, 33961781]; YWHAZ (BioGRID) [PMID 35271311]; ZC3H7A (BioGRID) [PMID 29395067]; ZCCHC2 (BioGRID) [PMID 29395067]; ZFP36 (BioGRID) [PMID 29395067].
R3HDM2 interacts with ZSWIM8 (BioGRID) [PMID 29395067].